SNORD74 (Homo sapiens): relations recorded in curated interaction databases

SNORD74 interacts with RNA28S5 (IntAct) [PMID 27184079].